Organism: Homo sapiens
Source: Harmonizome dataset Pathway Commons Protein-Protein Interactions (part 1 of 2)
Set type: interacting protein
Association: protein-protein associations from low-throughput or high-throughput protein-protein interaction data
Measurement: association by data aggregation

Genes (3605):
A1CF, AAGAB, AAK1, AAMP, AARS1, ABCB10, ABCD1, ABCD3, ABCE1, ABCF1, ABCF3, ABCG1, ABHD10, ABRAXAS2, ABT1, ACACA, ACACB, ACADM, ACAT1, ACBD3, ACER3, ACIN1, ACLY, ACO2, ACOT13,
ACOT8, ACOT9, ACOX1, ACP1, ACSL4, ACSM3, ACTA2, ACTB, ACTBL2, ACTC1, ACTG2, ACTL6A, ACTN1, ACTN4, ACTR1A, ACTR2, ACTR3, ACVR1B, ADAM23, ADAMTS4, ADAMTSL4, ADAMTSL5, ADAR, ADAT1, ADD1,
ADD3, ADGRL1, ADGRV1, ADIPOR1, ADNP, ADNP2, ADRA1D, AEBP2, AFDN, AFG2A, AFG2B, AFMID, AGBL1, AGL, AGMAT, AGO1, AGO2, AGO3, AGPAT1, AGPAT5, AGRN, AHCY, AHCYL1, AHI1, AHNAK,
AHSA1, AIF1L, AIFM1, AIMP1, AIMP2, AK2, AK3, AK4, AKAP1, AKAP11, AKAP8, AKAP9, AKIP1, AKIRIN1, AKIRIN2, AKR1C1, AKR7A2, ALB, ALDH18A1, ALDH1A3, ALDH1B1, ALDH2, ALDH3A2, ALDH9A1, ALDOA,
ALDOC, ALKBH5, ALPI, ALYREF, AMD1, AMER1, AMFR, AMMECR1, AMMECR1L, AMPD1, ANAPC1, ANAPC16, ANAPC2, ANAPC7, ANGEL2, ANK2, ANKFY1, ANKHD1, ANKRD10, ANKRD13A, ANKRD17, ANKRD30B, ANKRD40, ANKRD46, ANLN,
ANO6, ANP32A, ANP32B, ANTXR1, ANXA1, ANXA11, ANXA2, ANXA2R, ANXA4, ANXA5, ANXA7, AP1AR, AP1B1, AP1S2, AP2A1, AP2A2, AP2B1, AP2M1, AP2S1, AP3B1, AP3S1, AP4E1, APAF1, APBB1IP, APC,
APEX1, APH1A, API5, APIP, APLP2, APOB, APOBEC3B, APOBEC3C, APOE, APPL1, APRT, AQP3, AQR, ARAP1, ARB2A, ARCN1, ARF1, ARF3, ARF4, ARF5, ARF6, ARFGEF2, ARFIP1, ARG1, ARGLU1,
ARHGAP19, ARHGEF1, ARHGEF11, ARHGEF17, ARHGEF2, ARHGEF35, ARID1A, ARID3A, ARID5B, ARK2N, ARL2, ARL2BP, ARL5A, ARL6IP1, ARL8B, ARMC1, ARNT, ARPC1A, ARPC3, ARPC4, ARPC5, ARPP19, ARRB1, ARSB, ASAH1,
ASAP1, ASAP2, ASB3, ASB6, ASCC1, ASCC2, ASCC3, ASF1A, ASF1B, ASPH, ATAD1, ATAD3A, ATAD3B, ATG14, ATG16L1, ATG3, ATG4A, ATG4B, ATG5, ATG7, ATIC, ATM, ATP1A1, ATP1A2, ATP1B1,
ATP2A2, ATP2C1, ATP5F1A, ATP5F1B, ATP5F1C, ATP5F1D, ATP5ME, ATP5MG, ATP5PB, ATP5PD, ATP5PO, ATP6V0A2, ATP6V1A, ATP6V1B2, ATP6V1G2, ATP7B, ATR, ATRX, ATXN2L, AUH, AUNIP, AURKA, AURKB, AVP, AXIN1,
AXL, AZGP1, AZI2, AZIN1, B3GLCT, B4GALT1, B4GALT5, BABAM1, BACH1, BAG2, BAG4, BAG6, BANF1, BARD1, BASP1, BAZ1A, BAZ2B, BBS9, BBX, BCAP29, BCAP31, BCAS2, BCDIN3D, BCKDHA, BCL10,
BCL2L2-PABPN1, BCL7C, BCL9, BCLAF1, BDNF, BEND5, BHLHE40, BICRAL, BID, BIN1, BIRC5, BIVM, BLCAP, BLM, BLOC1S6, BLVRB, BMI1, BMP2K, BMS1, BOLA2, BPIFC, BRD2, BRD3, BRD4, BRD7,
BRD8, BRIX1, BROX, BRPF3, BTAF1, BTBD3, BTF3, BTF3L4, BTRC, BUB1, BUB1B, BUB3, BUD23, BUD31, BYSL, BZW1, BZW2, C12orf75, C18orf32, C18orf54, C19orf53, C1orf174, C1orf198, C1QBP, C1QL1,
C2CD2, C2CD5, C2orf68, C3orf52, C4orf46, C5orf15, C5orf22, C6orf62, C8orf33, C9orf72, CA5B, CAAP1, CACYBP, CAD, CALCOCO2, CALD1, CALM1, CALML5, CALR, CAMK1D, CAMK2D, CAMK2G, CAMK2N1, CAMKK2, CAMKMT,
CAMSAP2, CAMSAP3, CAND1, CANX, CAP1, CAPG, CAPN1, CAPNS1, CAPRIN1, CAPZA1, CAPZA2, CAPZB, CARD10, CARD8, CARM1, CASC3, CASD1, CASK, CASP2, CASP3, CAST, CAT, CAVIN1, CAVIN3, CBFB,
CBL, CBR3, CBR4, CBS, CBX3, CBX6, CCAR1, CCDC117, CCDC124, CCDC14, CCDC25, CCDC28A, CCDC59, CCDC6, CCDC77, CCDC86, CCDC88C, CCDC92, CCL7, CCN2, CCNB1, CCND1, CCNI, CCNJ, CCNK,
CCNT1, CCNT2, CCNY, CCP110, CCT2, CCT3, CCT4, CCT5, CCT6A, CCT7, CCT8, CD164, CD27, CD2AP, CD44, CD47, CD70, CD79B, CD8B, CD9, CDC14A, CDC16, CDC20, CDC23, CDC27,
CDC37L1, CDC42, CDC42EP1, CDC42EP4, CDC42SE1, CDC42SE2, CDC50A, CDC5L, CDC73, CDCA4, CDCA7L, CDCA8, CDH1, CDH9, CDK1, CDK12, CDK17, CDK2, CDK2AP1, CDK3, CDK4, CDK6, CDK9, CDKAL1, CDKN1B,
CDKN2AIP, CDR2L, CDSN, CDV3, CEBPA, CEBPB, CEBPG, CELF1, CELF2, CEMIP2, CENPH, CENPL, CENPV, CEP164, CEP20, CEP57, CEP57L1, CEPT1, CFAP410, CFL1, CFP, CGAS, CGGBP1, CHCHD1, CHCHD3,
CHD1, CHD1L, CHD3, CHD4, CHD7, CHD8, CHEK1, CHEK2, CHERP, CHIC2, CHLSN, CHMP1B, CHMP2A, CHMP4B, CHP1, CHPT1, CHRAC1, CHRM2, CHST3, CHSY1, CHTF18, CHTOP, CHUK, CIRBP, CISD2,
CIT, CITED2, CIZ1, CKAP4, CKAP5, CKB, CLASP1, CLASP2, CLDN12, CLIC1, CLIC2, CLIC5, CLINT1, CLN3, CLNS1A, CLP1, CLPB, CLTA, CLTB, CLTC, CLTCL1, CLU, CMAS, CMBL, CMPK1,
CMTM6, CNBP, CNEP1R1, CNN2, CNN3, CNNM3, CNOT1, CNOT10, CNOT11, CNOT12, CNOT3, CNOT4, CNOT6, CNOT7, CNOT8, CNOT9, CNP, COA6, COASY, COBLL1, COL15A1, COL17A1, COL1A1, COL4A5, COL8A1,
COLGALT1, COMT, COP1, COPA, COPB1, COPB2, COPE, COPG1, COPG2, COPS3, COPS5, COPS6, COPS7B, COQ10B, CORO1B, CORO1C, COTL1, COX7A2L, COXFA4, CPAP, CPD, CPM, CPNE1, CPNE3, CPNE8,
CPOX, CPS1, CPSF1, CPSF2, CPSF3, CPSF4, CPSF6, CPSF7, CPT1A, CREB3L2, CREBBP, CREBL2, CREBZF, CRIPT, CRKL, CRLF3, CROCC, CRYBG1, CRYL1, CRYZ, CSDE1, CSE1L, CSK, CSNK1A1, CSNK1D,
CSNK1E, CSNK1G3, CSNK2A1, CSNK2A2, CSNK2B, CSRNP1, CSTA, CSTB, CSTF1, CSTF2, CSTF3, CTBP1, CTBS, CTCF, CTDSPL, CTDSPL2, CTH, CTIF, CTLA4, CTNNA1, CTNNB1, CTNNBIP1, CTNND1, CTPS1, CTSA,
CTSD, CTSH, CTTN, CTU1, CUL1, CUL2, CUL3, CUL4B, CUL5, CUL9, CWC15, CWF19L1, CWF19L2, CXADR, CXCL16, CYB5B, CYCS, CYP26B1, CYP2C8, CYP4Z2P, CYP51A1, CYRIB, DAB2, DAG1, DAP3,
DARS1, DAZAP1, DAZAP2, DBN1, DBR1, DCAF12, DCAKD, DCBLD2, DCD, DCK, DCP1A, DCP1B, DCP2, DCTD, DCTN1, DCTN2, DCUN1D3, DCUN1D4, DCXR, DDA1, DDAH1, DDB1, DDB2, DDOST, DDR1,
DDR2, DDRGK1, DDX1, DDX17, DDX18, DDX19A, DDX19B, DDX20, DDX21, DDX23, DDX24, DDX27, DDX28, DDX39A, DDX39B, DDX3X, DDX3Y, DDX41, DDX42, DDX46, DDX47, DDX5, DDX50, DDX54, DDX55,
DDX56, DDX6, DECR1, DECR2, DEK, DENND1C, DENND3, DENND5A, DENR, DEPDC1, DEPDC7, DESI2, DGAT2L7P, DHCR24, DHRS2, DHRS3, DHX15, DHX16, DHX30, DHX33, DHX36, DHX37, DHX38, DHX57, DHX8,
DHX9, DIABLO, DIAPH1, DIAPH3, DICER1, DIDO1, DIMT1, DIO2, DIP2B, DIS3, DIS3L2, DKC1, DLAT, DLD, DLG3, DLG4, DLST, DLX4, DMAP1, DMKN, DNAAF4, DNAH1, DNAJA1, DNAJA2, DNAJB1,
DNAJB11, DNAJB9, DNAJC10, DNAJC13, DNAJC14, DNAJC15, DNAJC7, DNAJC9, DNM1L, DNM2, DNMT1, DOCK1, DOCK2, DOCK5, DOCK7, DOCK8, DOK1, DOK4, DOK7, DOLPP1, DPF2, DPP8, DPY19L4, DPY30, DPYSL2,
DR1, DRAM2, DRG1, DSC1, DSC2, DSG1, DSG4, DSP, DST, DTD2, DTX3L, DTYMK, DUS3L, DUSP11, DUSP15, DUSP19, DUSP28, DUSP3, DUSP5, DUSP7, DUT, DVL2, DYNC1H1, DYNC1I2, DYNC1LI1,
DYNC1LI2, DYNLL1, DYNLL2, DYRK1A, DZANK1, E2F2, E2F3, EAF1, EAPP, EBNA1BP2, EBP, ECH1, ECPAS, ECT2, EDC4, EDEM1, EEA1, EED, EEF1A1, EEF1A1P5, EEF1A2, EEF1AKMT3, EEF1B2, EEF1D, EEF1E1,
EEF1G, EEF2, EEF2K, EEFSEC, EEIG2, EFCAB14, EFHD2, EFR3A, EFTUD2, EGFR, EHD1, EHD4, EHHADH, EHMT1, EIF1AD, EIF1AX, EIF1B, EIF2AK2, EIF2B4, EIF2D, EIF2S1, EIF2S2, EIF2S3, EIF3A, EIF3B,
EIF3C, EIF3D, EIF3E, EIF3F, EIF3G, EIF3H, EIF3I, EIF3K, EIF3L, EIF3M, EIF4A1, EIF4A2, EIF4A3, EIF4B, EIF4E, EIF4E3, EIF4EBP2, EIF4G1, EIF4G2, EIF4G3, EIF4H, EIF5, EIF5A, EIF5A2, EIF5B,
EIF6, ELF2, ELK1, ELK4, ELOVL5, ELP1, EMD, EMG1, EML2, EML4, ENAH, ENKD1, ENO1, ENO2, ENTR1, EPAS1, EPB41, EPB41L1, EPB41L2, EPB41L3, EPB41L4B, EPB41L5, EPDR1, EPHA2, EPHB4,
EPN1, EPPK1, EPRS1, EPS15, EPS15L1, EPS8L2, ERAL1, ERCC1, ERCC6L, ERG, ERH, ERI1, ERI2, ERLIN1, ERLIN2, ERMP1, ERO1A, ERP29, ERP44, ERRFI1, ESD, ESF1, ESRP2, ESYT1, ESYT2,
ETF1, ETS1, ETV5, ETV6, EVI5, EWSR1, EXOC1, EXOC2, EXOC3, EXOC4, EXOC5, EXOC7, EXOC8, EXOSC1, EXOSC10, EXOSC2, EXOSC3, EXOSC4, EXOSC5, EXOSC6, EXOSC7, EXOSC9, EXPH5, EZH2, EZR,
F11R, F3, F7, F8, FAABTP, FAAP20, FAF1, FAF2, FAM107B, FAM110B, FAM114A2, FAM117B, FAM120A, FAM120AOS, FAM131A, FAM13B, FAM193B, FAM199X, FAM20B, FAM217B, FAM219B, FAM241A, FAM76A, FAM76B, FAM91A1,
FANCD2, FANCE, FANCI, FAR1, FARP1, FARSB, FASN, FASTKD2, FAU, FBL, FBXO11, FBXO21, FBXO22, FBXO27, FBXO30, FBXO4, FBXO8, FCF1, FCHSD2, FDFT1, FECH, FEM1A, FEM1C, FEN1, FER,
FERMT1, FERMT3, FGD1, FGF21, FGFBP1, FGFR1OP2, FHIP2A, FHOD1, FIP1L1, FKBP10, FKBP14, FKBP1A, FKBP4, FKBP8, FKBP9, FLCN, FLG, FLG2, FLII, FLNA, FLNB, FLNC, FLOT1, FLOT2, FLYWCH1,
FLYWCH2, FMR1, FN1, FNBP1, FNDC3A, FNDC3B, FNIP1, FOXA1, FOXC1, FOXJ2, FOXJ3, FOXK1, FOXK2, FOXL2, FOXN2, FOXN3, FOXO3, FOXP1, FRG1, FRMD8, FRS3, FSCN1, FTO, FTSJ3, FUBP1,
FUBP3, FURIN, FUS, FXR1, FXR2, FYCO1, FYTTD1, FZD6, G3BP1, G3BP2, G6PD, GABARAP, GABARAPL1, GABARAPL2, GAK, GAL, GALE, GALK1, GALNT1, GALNT4, GANAB, GAPDH, GAPVD1, GAR1, GARS1,
GART, GAS1, GAS2L3, GATA2, GATAD2A, GATAD2B, GBE1, GCA, GCLC, GCN1, GDI2, GDPGP1, GEMIN2, GEMIN4, GEMIN5, GEMIN6, GFAP, GFOD1, GFPT1, GGH, GID8, GIGYF1, GIGYF2, GIPC1, GIT1,
GJB3, GK5, GLA, GLB1, GLCE, GLE1, GLIPR2, GLO1, GLOD4, GLRX3, GLTP, GLUD1, GLYR1, GM2A, GMCL1, GMDS, GMFB, GMPPA, GMPS, GNA11, GNA13, GNA14, GNAI3, GNAS, GNAZ,
GNB1, GNB1L, GNB3, GNB5, GNE, GNL2, GNL3, GNL3L, GOLGA2, GOLGA3, GOLGA7, GOLGB1, GOLIM4, GOLM2, GOLPH3, GOLPH3L, GOLT1B, GP1BB, GPAT3, GPATCH4, GPBP1L1, GPC4, GPC6, GPD1L, GPI,
GPKOW, GPM6B, GPR180, GPR3, GPRC5A, GPS2, GRAMD2B, GRB10, GRB2, GRB7, GRIA4, GRPEL1, GRPEL2, GRSF1, GRWD1, GSDME, GSE1, GSK3A, GSK3B, GSN, GSPT1, GSR, GSTK1, GSTO1, GSTP1,
GTF2B, GTF2E1, GTF2E2, GTF2I, GTF3C1, GTF3C2, GTF3C3, GTF3C4, GTF3C5, GTPBP1, GTPBP10, GTPBP4, GUCD1, GUCY2F, GUF1, GULP1, GYG1, GYS1, H1-0, H1-1, H1-10, H1-2, H1-3, H1-4, H1-5,
H2AC1, H2AC12, H2AC13, H2AC14, H2AC19, H2AC20, H2AC25, H2AC4, H2AC6, H2AC7, H2AJ, H2AX, H2AZ2, H2BC1, H2BC11, H2BC12, H2BC12L, H2BC13, H2BC14, H2BC15, H2BC17, H2BC18, H2BC21, H2BC26, H2BC3,
H2BC5, H2BC7, H2BC9, H3-3A, H3-4, H3C2, H4C6, HACD2, HACD3, HADHA, HADHB, HAPSTR1, HARS1, HARS2, HAT1, HAUS6, HAUS7, HBA2, HBE1, HBG1, HBG2, HBS1L, HBZ, HCCS, HCFC1,
HCN3, HCST, HDAC1, HDAC2, HDAC4, HDAC6, HDIP1, HDLBP, HEATR1, HEATR3, HEATR5B, HEBP1, HECA, HECTD2, HECW2, HELLS, HELZ, HERC1, HERC2, HERPUD2, HES1, HEXA, HEXIM1, HEXIM2, HEY1,
HIBADH, HIBCH, HIC2, HIF1AN, HIP1, HIP1R, HIRA, HK2, HKDC1, HLA-B, HLTF, HMG20A, HMGA1, HMGB1, HMGB2, HMGB3, HMMR, HMOX1, HNF4A, HNRNPA0, HNRNPA1, HNRNPA2B1, HNRNPA3, HNRNPAB, HNRNPC,
HNRNPCL1, HNRNPD, HNRNPDL, HNRNPF, HNRNPH1, HNRNPH2, HNRNPH3, HNRNPK, HNRNPL, HNRNPLL, HNRNPM, HNRNPR, HNRNPU, HNRNPUL1, HNRNPUL2, HOXA5, HOXC11, HP, HP1BP3, HPRT1, HPSE, HPX, HRK, HRNR, HS2ST1,
HSD17B10, HSD17B11, HSD17B4, HSDL2, HSP90AA1, HSP90AA2P, HSP90AB1, HSP90AB2P, HSP90B1, HSPA12A, HSPA1B, HSPA1L, HSPA4, HSPA4L, HSPA5, HSPA6, HSPA7, HSPA8, HSPA9, HSPB1, HSPD1, HSPE1, HSPG2, HSPH1, HTATSF1,
HUWE1, HYOU1, IARS1, ICMT, IDH1, IDI1, IDS, IER2, IER3IP1, IFI16, IFI6, IFIT5, IFNGR2, IFT38, IFT74, IGF2BP1, IGF2BP2, IGF2BP3, IGF2R, IGHG1, IGHG2, IGHM, IGIP, IGKV1-5, IK,
IKBIP, IKBKE, IL13RA1, IL1B, IL7R, ILF2, ILF3, ILK, ILRUN, IMMT, IMP3, IMPA1, IMPDH2, ING1, ING3, INHBE, INO80C, INPP4B, INPPL1, INSIG1, INTS1, INTS12, INTS13, INTS3, INTS6,
INTS8, IPO4, IPO5, IPO7, IPO9, IQCB1, IQGAP1, IQGAP2, IQGAP3, IQSEC1, IQSEC2, IRF2BP2, IRF2BPL, IRF9, IRGQ, IRS2, IRS4, IRX1, ISCA1, ISG15, ISG20L2, ISOC1, IST1, ISY1, ITCH,
ITGA4, ITGA5, ITGAV, ITGB1, ITGB4, ITPK1, ITPKB, ITSN2, IVNS1ABP, JAK3, JARID2, JDP2, JOSD1, JPH1, JUN, JUND, JUP, KANK2, KANSL1, KARS1, KAT6A, KATNAL1, KATNBL1, KAZN, KBTBD6,
KCNAB1, KCNAB2, KCNH2, KCNK1, KCTD12, KCTD9, KDELR2, KDM1A, KDM2A, KDM3B, KDM5B, KDSR, KEAP1, KHDRBS1, KHSRP, KIAA2013, KIDINS220, KIF11, KIF1B, KIF20B, KIF21A, KIF27, KIF2A, KIF2C, KIF4A,
KIFBP, KIFC1, KLB, KLF11, KLF2, KLF5, KLF9, KLHL12, KLHL24, KLHL3, KLHL40, KLHL8, KMT2C, KMT2D, KMT2E, KMT5A, KNL1, KPNA1, KPNA2, KPNA4, KPNA6, KPNB1, KRAS, KRCC1, KRT1,
KRT10, KRT13, KRT14, KRT15, KRT16, KRT17, KRT18, KRT19, KRT2, KRT24, KRT27, KRT3, KRT31, KRT33B, KRT35, KRT4, KRT5, KRT6A, KRT6B, KRT6C, KRT7, KRT71, KRT73, KRT75, KRT76,
KRT77, KRT78, KRT8, KRT80, KRT82, KRT85, KRT9, KTI12, KTN1, KYAT3, LACTB, LAD1, LAGE3, LAMA5, LAMB2, LAMC1, LAMP1, LAMP2, LAMTOR1, LAMTOR3, LANCL1, LAPTM4A, LARP1, LARP1B, LARP4,
LARP4B, LARS1, LAS1L, LASP1, LATS2, LCLAT1, LCN2, LCP1, LDAF1, LDHA, LDHAL6A, LDHB, LDLRAD3, LDLRAP1, LENG9, LEPROT, LEPROTL1, LETM2, LGALS1, LGALS3BP, LGALS7B, LGALSL, LGMN, LIG3, LIMA1,
LIMCH1, LIMK1, LIMS1, LIN28B, LIN54, LIN7A, LIN7C, LINS1, LIPA, LITAF, LLGL1, LLGL2, LLPH, LMAN1, LMNA, LMNB1, LMNB2, LMO7, LNPK, LONP1, LONP2, LPCAT1, LPCAT4, LPGAT1, LPP,
LRATD2, LRBA, LRPPRC, LRRC1, LRRC15, LRRC37B, LRRC40, LRRC47, LRRC59, LRRC8A, LRRFIP2, LRTOMT, LRWD1, LSG1, LSM1, LSM11, LSM12, LSM14A, LSM14B, LSM2, LSM3, LSM4, LSM6, LSM7, LTA4H,
LTO1, LTV1, LUC7L, LUC7L2, LUC7L3, LYAR, LYN, LYPLA1, LYPLA2, LYZ, LZTFL1, MACF1, MACIR, MACROD1, MACROH2A1, MAD1L1, MAGED2, MAGEE2, MAGOH, MAGT1, MAK16, MAL2, MANBAL, MAP1A, MAP1B,
MAP1LC3A, MAP1LC3B, MAP1S, MAP2, MAP2K1, MAP2K2, MAP2K3, MAP2K4, MAP2K7, MAP3K11, MAP3K12, MAP4, MAP4K4, MAP4K5, MAP7, MAP7D1, MAPK1, MAPK14, MAPK6, MAPK8, MAPKAPK2, MAPRE1, MARCHF2, MARCHF6, MARCKS,
MARCKSL1, MARF1, MARK1, MARK2, MARK3, MARK4, MARS1, MARVELD2, MAT2A, MAT2B, MATCAP2, MATR3, MBD3, MBD6, MBNL1, MBNL2, MCCC2, MCF2L, MCM2, MCM3, MCM4, MCM5, MCM6, MCM7, MCU,
MDC1, MDH2, MDN1, ME2, MEAF6, MECOM, MECP2, MED1, MED12, MED12L, MED16, MED20, MED21, MED23, MED28, MED4, MELK, MEMO1, MET, METTL1, METTL13, METTL16, METTL17, METTL25B, METTL2A,
MEX3C, MEX3D, MGME1, MGRN1, MGST3, MICB, MICU1, MICU2, MID1, MIDEAS, MIDN, MIER1, MIF, MIGA1, MIS18BP1, MISO1, MITF, MIX23, MKI67, MKLN1, MKNK2, MKX, MLEC, MLH1, MLKL,
MLLT10, MLLT6, MMD, MMGT1, MMP2, MNT, MOB1A, MOB1B, MOB3A, MOB3B, MOCS3, MOGS, MORF4L1, MORF4L2, MOSPD2, MOV10, MPG, MPHOSPH10, MPO, MPP1, MPP2, MPV17L, MPZL1, MRE11, MRGBP,
MRM1, MRPL11, MRPL12, MRPL13, MRPL15, MRPL16, MRPL18, MRPL19, MRPL22, MRPL38, MRPL40, MRPL41, MRPL43, MRPL48, MRPL9, MRPS10, MRPS11, MRPS12, MRPS14, MRPS15, MRPS16, MRPS17, MRPS18B, MRPS18C, MRPS2,
MRPS22, MRPS23, MRPS26, MRPS27, MRPS28, MRPS31, MRPS34, MRPS35, MRPS6, MRPS7, MRPS9, MRTO4, MSANTD3, MSH2, MSH3, MSH6, MSI2, MSMO1, MSN, MSRB2, MT1X, MTA1, MTA2, MTA3, MTAP

Gene set: ELAVL1
ELAV like RNA binding protein 1. The protein encoded by this gene is a member of the ELAVL family of RNA-binding proteins that contain several RNA recognition motifs, and selectively bind AU-rich elements (AREs) found in the 3' untranslated regions of mRNAs. AREs signal degradation of mRNAs as a means to regulate gene expression, thus by binding AREs, the ELAVL family of proteins play a role in stabilizing ARE-containing mRNAs. This gene has been implicated in a variety of biological processes and has been linked to a number of diseases, including cancer. It is highly expressed in many cancers, and could be potentially useful in cancer diagnosis, prognosis, and therapy. [provided by RefSeq, Sep 2012] (NCBI Entrez Gene Database, 1994)
Link: http://www.ncbi.nlm.nih.gov/gene/1994
